Okazaki fragment processing involved in mitotic DNA replication
Danio rerio, Gene Ontology annotations

Any DNA replication, Okazaki fragment processing that is involved in mitotic cell cycle DNA replication.

Identifier: GO:1903461
Synonyms: DNA replication, Okazaki fragment processing involved in DNA replication involved in S phase involved in mitotic cell cycle; DNA replication, Okazaki fragment processing involved in DNA replication involved in S-phase involved in mitotic cell cycle; DNA replication, Okazaki fragment processing involved in mitotic nuclear cell cycle DNA replication
Parent terms: is a DNA replication, Okazaki fragment processing; is a mitotic cell cycle process; part of mitotic DNA replication
Aspect: biological process
Evidence codes: IBA biological aspect of ancestor

Genes annotated directly (1):
- lig1 (DNA ligase 1): involved in, IBA
